talus
Homo sapiens, Harmonizome dataset TISSUES Text-mining Tissue Protein Expression Evidence Scores

The highest of the tarsal bones and the one that articulates with the tibia and fibula to form the ankle joint. (BRENDA Tissue and Enzyme Source Ontology, BTO_0002354)

Set type: tissue
Association: protein-tissue associations from automated text-mining of biomedical literature
Measurement: association by text-mining

Genes (337):
CFL1, CRP, ANKLE1, CARD16, ASPSCR1, TARS1, CA6, ALB, BMP2K, CAPN15, ANKLE2, INS, PMP22, ACE, SMIM21, CST7, F8, PDZD7, LAX1, MYH3, SECISBP2, BCKDHA, ARL2BP, WHRN, ADGRV1,
MRAP, SIK1, CES1P1, TNF, MCOLN3, F2, ZNF516, TLE5, UBE2K, IL1B, PTGR3, USH2A, AHSG, COG2, HOXD10, DEGS1, NDUFB8, TCHP, TNNT3, MLX, COL9A2, IL6, MIOS, WRNIP1, TRAPPC9,
ZC3H12D, ACAN, CNNM1, TNFRSF1B, ZNF675, NMS, RINL, CACNA1F, CLEC3A, ZNF407, ALPL, HBA2, ALPG, ALPP, CLEC2B, CLEC10A, SUN3, BMP7, SELENBP1, PLAT, EMD, MMP13, FOS, HSCB, PHB2,
CST3, CROCC, NALF2, EML2, MMP3, CELA2A, CAMP, MYH8, NOTCH1, SPAST, GDF5, GGT1, SETD1A, JAML, SERPINC1, PGRMC1, AP2A2, BCS1L, PTH, COL9A3, CALCA, DNAJC6, HINT1, IGF1, CLEC3B,
TNNI2, CD4, ALG12, CPN1, XAGE2, CD79A, ASRGL1, ZFPM1, SMTNL1, SUGP1, LST1, REN, GALNS, COL6A2, FCF1, MMP9, TRPC4AP, JMJD6, PTPRQ, APOB, LATS2, MB, UBA52, AGFG2, ICAM1,
PRSS21, GGT2P, SAA1, DPY30, TPM2, CYP27A1, TOE1, CCL2, MED29, ECE2, F9, SERPINE1, TYROBP, COL6A3, TSPAN7, ADIPOQ, VEZT, NTRK1, MFF, TSHZ1, COL2A1, ETV3, KCTD5, RDH11, MYOT,
CCL8, FN1, HOXD11, VCAM1, NCBP1, DNAJC16, FBLIM1, HBA1, SAP30BP, F7, FGG, VWF, TPRG1L, FUT2, KANK1, TNFRSF4, RNF112, PRG4, FYRD1, BBS2, COMP, CD68, KIN, TAC1, GJB1,
SOD2, GNB3, FANCB, SOST, MMP1, NXT1, DYSF, HFE, DACT3, FXYD1, TNS3, ATCAY, PLG, ATP5MC3, MATK, TCAP, TNXB, VPS13D, SP6, ESPN, TNXA, PTGR1, GOT2, KCNJ13, MPIG6B,
GABBR1, SPSB1, PFDN4, SARNP, VPS33B, MPZ, GDF6, WIPF3, GPANK1, CXCL5, AAAS, LSR, GLMN, LEP, TNNT2, RASD1, TNFRSF11B, SMUG1, PLA2G7, AKT1, COL7A1, PCYT1A, BMP2, PITX1, FBXO42,
MYH7, CYP4F22, IGLL5, HMGA2, RBPMS, ITLN1, CREB3L2, SCN10A, SEPTIN1, BAG2, RCE1, PRRC2A, ACSM2A, APOA5, SERF1A, SERF1B, HOXD13, HLA-DPB1, FGA, MT4, CD59, ATP2C1, ALDH4A1, IARS1, FBXW2,
MATR3, F5, TBCA, BET1, FGF23, ABCB4, CEP104, PTPRR, DNAJC22, ADD1, APOE, RNF25, KLK8, CD34, GOT1, LSS, MAP2K7, GGA1, BEST3, HLA-C, PER1, MMP2, BIN2, PIN1, PTGS2,
NAA50, MMP8, OR4F29, BSX, NDUFS4, KMT2A, TSPO, CPZ, EMP1, IL1RN, AGAP2, IDS, FBL, LRRC25, NGF, PCSK7, CEBPZ, LEO1, HOXD12, LY96, PTN, OPA1, FXN, TERF1, AURKAIP1,
CLK1, TANK, FAM3C, TSKU, MTR, TRIB1, ABRA, CDAN1, CYGB, C3, FTL, EXT1, SACS, GDAP1, FAM120A, FLVCR2, RARRES2, FOXD3, ESR1, METAP1, B4GALNT2, FTH1, PEX6, TPM1, SELP,
FLT1, POMP, CERT1, CP, HPR, EML1, SUB1, KNG1, TRPV1, CAT, COL9A1, CR2
